# transgene expression reduced WBPhenotype:0001278

Organism: Caenorhabditis elegans
Source: WormEnrichr library Phenotypes WormBase 2018
Set type: genes associated with a phenotype

Genes (794):
aars-2, abhd-11.2, acs-1, act-1, acy-1, ada-2, AH9.1, aha-1, algn-11, alh-6, alr-1, ama-1, amo-5, amo-9, apb-1, apm-1, aps-1, arf-1, ari-1.3, arl-8, arp-1, asg-1, ast-1, atf-6, atf-7,
atfs-1, atg-18, atg-2, athp-3, atl-1, axl-1, B0379.7, baf-1, bar-1, bcl-11, bec-1, bed-3, bir-1, bli-3, blmp-1, bop-1, bub-3, C05C8.7, C06E2.1, C06E4.6, C07F11.2, C10C5.5, C13A2.8, C14B1.2, C16A3.6,
C16D2.1, C17G10.13, C18A3.3, C27A2.12, C30H6.9, C33D12.17, C34F6.9, C43E11.9, C44F1.1, C46H11.7, C50D2.1, C53H9.2, cab-1, cars-2, cbp-1, ccch-1, ccch-2, ccnk-1, cct-1, cct-2, cct-4, cct-5, cdc-14, cdc-42, cdc-48.1,
cdc-5L, cdgs-1, cdk-1, cdk-9, cebp-2, ced-10, ceh-10, ceh-14, ceh-17, ceh-20, ceh-24, ceh-27, ceh-28, ceh-31, ceh-37, ceh-38, ceh-40, ceh-43, ceh-44, ceh-6, ceh-85, ceh-86, ceh-99, cel-1, cep-1,
ces-1, ces-2, cest-27, cgh-1, chc-1, cit-1.1, cit-1.2, ckr-1, clc-8, cle-1, clec-106, clec-178, clec-65, clpp-1, cnd-1, cnk-1, col-49, col-71, cri-1, cri-2, cri-3, crp-1, cul-1, cwn-1, cwn-2,
cwp-4, cyc-1, cyc-2.1, cyd-1, cyl-1, cyp-33C11, cyp-33C3, cyp-33D3, D2030.2, D2030.7, daf-15, daf-16, daf-18, daf-2, daf-5, daf-7, dbl-1, dbr-1, dcaf-13, dcp-66, die-1, dlc-1, dmo-3, dpy-20, dpy-30,
dre-1, drsh-1, dsc-1, dsh-1, dsh-2, duox-2, duxl-1, dve-1, dyn-1, E03H4.8, eat-18, ech-1.2, eef-1A.1, eef-1A.2, eef-2, efl-1, egl-13, egl-18, egl-20, egl-38, egl-43, egl-44, egl-46, egl-8, eif-2Bgamma,
eif-2gamma, eif-3.F, eif-4A3, elf-1, elk-2, ell-1, elo-3, elpc-2, elt-1, elt-2, elt-3, elt-4, emb-52, emb-85, emc-6, emg-1, end-3, eor-1, epc-1, epg-6, erfa-1, erfa-3, eri-1, eri-7, etr-1,
ets-9, exoc-8, eyg-1, F11C7.2, F14B6.4, F16C3.2, F21D5.9, F23B12.7, F23C8.11, F25H2.4, F26D2.14, F29B9.11, F31E3.2, F32B5.6, F37B12.3, F40C5.1, F40D4.13, F40G12.2, F43C11.7, F44A2.7, F44D12.8, F44E2.7, F44F1.6, F47B7.2, F49H12.3,
F52C6.12, F52C6.3, F54B11.11, F55F8.2, F57B9.3, F58F12.1, F58H7.5, F59B2.8, fah-1, fahd-1, fars-2, fasn-1, fat-6, fau-1, fbxb-119, fbxb-41, fkh-6, flh-3, fos-1, frh-1, ftt-2, gap-1, gap-2, gars-1, gck-3,
gck-4, gcy-8, gei-13, gei-17, gei-3, gei-4, gld-1, gld-2, gld-3, gldi-1, gldi-8, glp-1, glp-4, gob-1, gpx-1, grld-1, gskl-2, gsp-1, gspd-1, haf-1, ham-1, ham-3, hbl-1, hel-1, hipr-1,
his-11, his-15, his-17, his-2, his-27, his-40, his-44, his-45, his-49, his-55, his-6, his-63, his-64, his-73, hlh-2, hlh-3, hlh-30, hlh-4, hlh-6, hlh-8, hmg-11, hmg-4, hmgr-1, hpo-34, hpo-39,
hsf-1, hsp-1, hsp-3, hxk-1, icd-2, ifa-4, ifo-1, imb-3, inpp-1, ins-18, ints-2, ints-4, ints-7, inx-1, ire-1, jun-1, K01A2.12, K03A11.8, K04G7.1, K07A1.10, K07A3.3, K09C4.5, K09H9.8, K10B3.5, K10H10.4,
K11D12.12, K11G9.11, K11G9.12, K12H4.3, K12H6.12, kin-1, kin-19, klf-1, klp-7, kola-3, kqt-1, kvs-1, laat-1, lact-8, lag-1, ldb-1, let-19, let-23, let-363, let-391, let-49, let-526, let-607, let-630, let-70,
let-711, lev-10, lgg-1, lgg-2, lid-1, lido-11, lim-6, lin-1, lin-12, lin-13, lin-17, lin-18, lin-23, lin-25, lin-26, lin-28, lin-29, lin-35, lin-39, lin-40, lin-44, lin-48, lin-65, lipl-4, lir-1,
lir-2, lit-1, lpd-2, lrp-1, lsy-2, M04C9.4, M117.3, M60.4, madf-4, mat-1, math-33, mbr-1, mcm-3AP, mdl-1, mdt-10, mdt-15, mdt-22, mdt-6, mec-17, mec-3, mel-46, memi-2, met-2, mex-3, mig-1,
mig-5, mig-6, miz-1, mls-1, mlst-8, mma-1, mog-7, mom-1, mom-2, mom-5, mps-1, mps-2, mps-3, mrpl-2, mrpl-28, mrpl-4, mrps-2, mrps-35, mxl-3, myrf-1, nap-1, natc-1, nath-10, ncbp-1, ndab-2,
ndub-11, ndub-2, ndub-8, nduf-5, nduf-7, nduf-9, nfyb-1, nhr-10, nhr-101, nhr-110, nhr-114, nhr-116, nhr-120, nhr-122, nhr-147, nhr-153, nhr-154, nhr-159, nhr-164, nhr-169, nhr-17, nhr-170, nhr-173, nhr-178, nhr-186,
nhr-196, nhr-21, nhr-218, nhr-22, nhr-23, nhr-233, nhr-25, nhr-268, nhr-271, nhr-281, nhr-287, nhr-3, nhr-34, nhr-36, nhr-41, nhr-44, nhr-45, nhr-49, nhr-50, nhr-54, nhr-6, nhr-66, nhr-67, nhr-68, nhr-7,
nhr-71, nhr-74, nhr-75, nhr-76, nhr-80, nhr-82, nhr-92, nhr-94, nifk-1, nipi-3, nlp-12, noah-2, nol-14, nol-53, npp-10, npp-2, npp-3, npp-6, nsf-1, nsph-1.1, nstp-3, nsy-1, nud-2, nuo-1, nuo-4,
nurf-1, oaz-1, odr-7, osm-7, osr-1, pal-1, pals-11, pan-1, paqr-2, par-1, par-3, par-5, par-6, pas-1, pas-2, pas-4, pas-5, pas-7, pat-9, pax-3, pbrm-1, pbs-2, pbs-4, pdp-1, pept-1,
pes-9, pha-4, phb-2, pho-1, php-3, pid-2, pie-1, pifk-1B, pigs-1, pkc-3, plc-3, plk-1, plp-1, pmk-1, pms-2, pod-2, pop-1, pos-1, pptr-1, pqm-1, pqn-96, pri-1, pri-2, prp-38, prp-4,
prx-5, pry-1, pst-2, ptr-11, pyp-1, R05G6.10, R119.5, R13H8.3, R13H8.4, R13H8.5, R151.8, R53.4, rab-1, rab-5, rack-1, ran-1, rars-1, rbm-22, rbm-26, ref-2, rheb-1, rict-1, ril-2, rmd-1, rnf-113,
rod-1, rotr-1, rpb-2, rpb-8, rpc-1, rpc-25, rpl-10a, rpl-10L, rpl-13, rpl-14, rpl-17, rpl-18, rpl-19, rpl-22, rpl-23, rpl-23A.1, rpl-26, rpl-3, rpl-30, rpl-31, rpl-35, rpl-35A, rpl-36, rpl-36A, rpl-5,
rpl-6, rpn-1, rpn-2, rpn-3, rpn-7, rps-11, rps-14, rps-17, rps-18, rps-2, rps-26, rps-27, rps-29, rps-3A, rps-7, rps-8, rrsr-1, rsks-1, rsp-2, ruvb-1, sams-1, sbp-1, sca-1, scpl-4, sec-23,
sec-24.1, sec-6, sek-1, sem-2, sem-4, sep-1, set-16, sex-1, sft-4, sgk-1, siah-1, sir-2.1, skn-1, skr-1, skr-2, sld-5, sly-1, sma-9, smk-1, sna-2, sna-3, snap-1, snfc-5, snr-1, snr-2,
snr-6, somi-1, sox-3, spd-5, spg-7, spsp-1, sptf-3, sptl-1, srd-42, sre-11, srh-231, sri-15, ssp-16, sta-2, sto-2, subs-4, suf-1, swsn-1, swsn-3, swsn-9, syd-9, syf-1, sys-1, syx-18, syx-5,
T02H6.1, T04G9.4, T07D4.2, T08B1.1, T08E11.1, T09D3.3, T10C6.7, T10E9.6, T15B7.1, T22H9.1, T25B9.9, T26A8.4, T26G10.1, T27A3.5, taf-1, taf-10, taf-4, taf-9, tag-267, tag-353, tag-68, tald-1, tax-6, tbc-1, tbx-2,
tbx-33, tbx-35, tbx-36, tcl-2, thoc-2, tif-1A, tin-44, tir-1, tlf-1, tlk-1, tmyb-1, tnc-2, tomm-40, tpa-1, tph-1, tra-1, tra-4, trak-1, trr-1, ttx-3, tub-2, uaf-2, ubc-13, ubl-5, unc-116,
unc-13, unc-31, unc-53, unc-62, unc-73, unc-87, utp-11, utx-1, vab-10, vab-3, vep-1, vha-1, vha-14, vha-2, vha-4, vhl-1, vhp-1, vps-34, vtip-1, W02B12.12, W06E11.1, W09C5.1, W09D6.5, wago-5, wdr-12,
wdr-46, wnk-1, wrm-1, xbp-1, xol-1, xpo-2, Y106G6E.1, Y106G6E.2, Y116F11B.14, Y37E11AM.3, Y37E11AM.4, Y39B6A.42, Y45G5AM.9, Y46G5A.6, Y48B6A.13, Y48G1C.13, Y48G8AL.15, Y52B11A.10, Y53G8AR.9, Y54E10A.10, Y57A10A.27, Y65B4BL.6, Y69E1A.5, Y69H2.1, Y71F9AL.12,
Y82E9BR.10, ykt-6, ZC262.7, zfr-1, zip-2, zip-6, zip-7, ZK1127.4, ZK1127.5, ZK1290.18, ZK218.7, ZK355.2, ZK418.5, ZK673.4, znf-207, ztf-13, ztf-20, ztf-31, zyg-1
